GO term: mitochondrial outer membrane translocase complex
Species: Candida albicans SC5314
Database: Gene Ontology annotations
Description: A large complex of the mitochondrial outer membrane that mediates transport of proteins into all mitochondrial compartments.
Identifier: GO:0005742
Synonyms: mitochondrion outer membrane translocase complex
Parent terms: is a outer mitochondrial membrane protein complex
Child terms with annotated genes: SAM complex (4)
Aspect: cellular component
Evidence codes: IBA biological aspect of ancestor

Genes annotated directly (3):
- TOM22 (Tom22p): part of, IBA
- TOM40 (Tom40p): part of, IBA
- TOM20 (Tom20p): part of, IBA

Further genes annotated to more specific terms (4):
MDM10, SAM37, SAM50, SAM51
